# HP_DYSREGULATED_NEGATIVE_EMOTIONAL_STATE

Organism: Homo sapiens
Source: MSigDB 2026.2.Hs, Human Phenotype Ontology

Dysregulated negative emotional state. An emotional state characterized by excessive, persistent, or contextually inappropriate negative inner experiences involving emotional arousal and valence. These experiences are often associated with negative perceptions of the self, the future, the past, or the surrounding environment, and may include affective bias such as interpreting neutral or ambiguous stimuli as negative. The intensity, duration, or impact of the state exceeds what would be expected for the individual based on their baseline emotional functioning, the context, cultural norms, or situational triggers, or when it persists despite efforts at self-regulation. [PMID:27732016, PMID:36104987]

Members (309):
STAG2, SLC16A2, TYROBP, TCN2, ARV1, TLR4, UGGT1, SMPD1, WT1, C4A, EXOC8, RNASEH2B, COQ8B, COG4, MLH1, IL12A-AS1, DLL1, SLC46A1, ENPP1, MDGA2, ACTN4, OTC, EXOSC8, TRMU, NAXE,
CARS1, CPS1, DNMT1, SDHA, SLC6A3, MYCN, NPHS2, PAH, AQP2, SEMA4A, SLC2A3, MTHFS, KRAS, TRPC6, TRMT5, ARHGAP24, NDUFS1, PSMD12, CLN8, NUP133, SLC25A19, PSEN1, ALK, DARS1, RNASEH2A,
MUTYH, LAMA5, EHMT1, DAAM2, HTT, TGIF1, NDUFAF4, LMO1, TSPOAP1, PI4K2A, TK2, GCSH, LRRC7, GRN, SDHD, FMO3, ADNP, LIN28B, MEFV, ASPA, MSL2, RAB3A, RNU7-1, TREM2, NUP205,
CHEK2, TERT, CRB2, NPAT, JPH3, GBA1, SMC1A, PRKAR1A, VDR, HTRA1, PSAP, AVIL, ASAH1, EMP2, SCN1A, KDM6B, ARHGEF15, GAS1, RNU4-2, CYP2R1, DPYD, PPP2R5C, SAMHD1, PAX2, SPTBN1,
ITPA, KANK2, MAPK10, MED12, MYO1E, FAS, MSH6, CDKN2A, ASNS, PDHA1, DNM1, ST3GAL5, PPT1, COL4A3, BRCA2, NDUFA2, SIX3, VCP, SLC25A20, CAMK2A, TTI2, FBP2, TGFBR2, HIKESHI, ACOX1,
ASL, RPS20, ASS1, SLC1A4, TRANK1, IL12A, PLCE1, CCR1, PMS1, GCDH, DDC, POLR1A, SPINK5, SGSM3, TSEN15, GLRX5, MOCS2, QDPR, VPS50, AMPD2, FOXRED1, APOL1, FGF8, ARG1, HACE1,
STX16, NDUFA6, RNU2-2, FMR1, SLC39A4, ST3GAL3, HLA-B, BMPR1A, ARHGDIA, SCN8A, ATM, TBC1D8B, PRNP, DISP1, GLDC, IFNGR1, IL10, UNC13A, HBB, INF2, OSTM1, FEM1B, AVPR2, VPS13A, NSDHL,
SLC25A1, PTH, SQSTM1, HLA-DQB1, GLI2, ALPL, MED23, TM2D3, ADAR, FOCAD, POLE, SLC25A13, UFC1, WARS2, PIK3CA, PRF1, MAGI2, GNAS, IL23R, ASH1L, PYGL, CHD2, FOXH1, CPLX1, PLCH1,
ATP9A, NUP160, PHOX2B, ANKFY1, POLD1, POGZ, SUCLA2, ABCC6, TBC1D24, CDON, NPHS1, FDFT1, AVP, NRCAM, HSPG2, RNF13, FAM177A1, PLPBP, ERAP1, GCH1, ANLN, INPP4A, DCX, NAA20, STIL,
ALG9, GABRB3, STUB1, GRIA4, LSM11, NUP107, FBP1, CLP1, PMS2, YWHAZ, SLC19A3, TMEM106B, FIG4, GAPVD1, YIF1B, FDXR, PHGDH, NDP, GYS2, STAT4, TMEM237, SHH, TH, NAXD, MECP2,
MT-ATP6, CUX2, RNASEH2C, NODAL, ZNRF3, SLC2A1, ATP5F1A, NFIX, PANK2, PYCR2, PTPRO, WAS, CACHD1, ALDH7A1, PRRT2, NOTCH3, EPCAM, HIBCH, NUP85, GALC, CAMK2B, PTS, SLC1A2, CYP27B1, NAA10,
TP53, SDHB, PCBD1, IBA57, AIFM1, NUP93, TREX1, ZFX, CHMP2B, SDHAF1, UBAC2, SEPSECS, MAPT, CRIPTO, IFIH1, FGFR1, CD2AP, SPOUT1, MSH2, VPS53, HLCS, FOXG1, CTNNB1, KLRC4, CACNA1A,
NACC1, SMARCB1, MCCC1, ABCC8, UBA5, ZIC2, NUP37, PTCH1, SLC39A14

Exact source: HP:0031467
